# bladder squamous cell carcinoma

Organism: Rattus norvegicus
Source: Alliance of Genome Resources disease annotations
Evidence codes: IEA electronic annotation

A carcinoma of bladder that is manifested in squamous cells of the bladder.

Associated genes (1):
- Pten (phosphatase and tensin homolog): marker via orthology, IEA based on PTEN (Hsa)

Identifier: DOID:3742
Parent terms: is a squamous cell carcinoma; is a bladder carcinoma
